protein homodimerization activity
Candida dubliniensis CD36, Gene Ontology annotations

Binding to an identical protein to form a homodimer.

Identifier: GO:0042803
Parent terms: is a identical protein binding; is a protein dimerization activity
Aspect: molecular function
Evidence codes: IEA electronic annotation

Genes annotated directly: enables, IEA (4):
- GPD1 (glycerol-3-phosphate dehydrogenase (NAD(+)))
- GPD2 (Gpd2p)
- MGE1 (Mge1p)
- TBF1 (Tbf1p)
